Zbtb17 (zinc finger and BTB domain containing 17)
Mus musculus, TransmiR v3, ChIP-seq

Level 1: binding at a predicted promoter (90):
- mmu-mir-7000
- mmu-mir-3075
- mmu-mir-483
- mmu-mir-12191
- mmu-mir-3473d
- mmu-mir-5128
- mmu-mir-3086
- mmu-mir-24-2
- mmu-mir-695
- mmu-mir-484
- mmu-mir-1964
- mmu-mir-138-2
- mmu-mir-7080
- mmu-mir-21a
- mmu-mir-449b
- mmu-mir-3547
- mmu-mir-6977
- mmu-mir-12201
- mmu-mir-106b
- mmu-mir-7657
- mmu-mir-449a
- mmu-mir-9b-1
- mmu-mir-9768
- mmu-mir-6948
- mmu-mir-1946b
- mmu-let-7g
- mmu-mir-7115
- mmu-mir-700
- mmu-mir-338
- mmu-mir-12202
- mmu-mir-6928
- mmu-mir-7005
- mmu-mir-132
- mmu-mir-9-2
- mmu-mir-7676-1
- mmu-mir-1982
- mmu-mir-12200
- mmu-mir-7664
- mmu-mir-6922
- mmu-mir-7671
- mmu-mir-8109
- mmu-let-7a-2
- mmu-mir-7041
- mmu-mir-27b
- mmu-mir-135a-1
- mmu-mir-7088
- mmu-mir-6943
- mmu-mir-212
- mmu-mir-5113
- mmu-mir-12206
- mmu-mir-29c
- mmu-mir-449c
- mmu-mir-101c
- mmu-mir-1941
- mmu-mir-12192
- mmu-mir-425
- mmu-mir-24-1
- mmu-mir-1927
- mmu-mir-100
- mmu-mir-191
- mmu-mir-27a
- mmu-mir-23a
- mmu-mir-125b-1
- mmu-mir-6957
- mmu-mir-133a-2
- mmu-mir-33
- mmu-mir-25
- mmu-mir-6236
- mmu-mir-497b
- mmu-mir-5119
- mmu-mir-7027
- mmu-mir-8107
- mmu-mir-8105
- mmu-mir-6921
- mmu-mir-7227
- mmu-mir-204
- mmu-mir-1a-1
- mmu-mir-1970c
- mmu-mir-6935
- mmu-mir-7052
- mmu-mir-22
- mmu-mir-128-2
- mmu-mir-1839
- mmu-mir-29b-2
- mmu-mir-23b
- mmu-mir-148b
- mmu-mir-7687
- mmu-mir-93
- mmu-mir-1843a
- mmu-mir-7118

Level 2: binding at a promoter supported by high-throughput data (75):
mmu-let-7e mmu-mir-125a mmu-mir-129-2 mmu-mir-185 mmu-mir-1896 mmu-mir-1898 mmu-mir-1938 mmu-mir-1955 mmu-mir-1957a mmu-mir-1960 mmu-mir-1967 mmu-mir-207 mmu-mir-3061 mmu-mir-3064 mmu-mir-3082 mmu-mir-3092 mmu-mir-30c-1 mmu-mir-30e mmu-mir-3101 mmu-mir-326 mmu-mir-342 mmu-mir-343 mmu-mir-3473g mmu-mir-466q mmu-mir-5125
mmu-mir-5133 mmu-mir-5617 mmu-mir-5618 mmu-mir-568 mmu-mir-6387 mmu-mir-6391 mmu-mir-6402 mmu-mir-6407 mmu-mir-6418 mmu-mir-652 mmu-mir-6540 mmu-mir-6541 mmu-mir-670 mmu-mir-6898 mmu-mir-690 mmu-mir-6904 mmu-mir-6907 mmu-mir-6910 mmu-mir-6945 mmu-mir-6967-1 mmu-mir-6967-2 mmu-mir-6970 mmu-mir-6971 mmu-mir-6974 mmu-mir-6979
mmu-mir-6987 mmu-mir-6990 mmu-mir-6996 mmu-mir-6998 mmu-mir-7008 mmu-mir-7020 mmu-mir-7024 mmu-mir-7026 mmu-mir-7035 mmu-mir-7060 mmu-mir-707 mmu-mir-7073 mmu-mir-7090 mmu-mir-7116 mmu-mir-761 mmu-mir-7646 mmu-mir-7651 mmu-mir-7660 mmu-mir-7670 mmu-mir-7682 mmu-mir-7a-1 mmu-mir-8092 mmu-mir-8098 mmu-mir-8114 mmu-mir-99b
